# myo-inositol transmembrane transporter activity (GO:0005365)

Organism: Mus musculus
Source: miEAA, GO Annotations indirect mature

microRNAs (3):
mmu-miR-26a-5p, mmu-miR-541-5p, mmu-miR-758-3p
